Organism: Rattus norvegicus
Source: Gene Ontology annotations
Aspect: biological process
Evidence codes: IBA biological aspect of ancestor

Genes annotated directly (3):
- Actr1a (actin related protein 1A): involved in, IBA
- Tmem201 (transmembrane protein 201): involved in, IBA
- Dctn2 (dynactin subunit 2): involved in, IBA

Further genes annotated to more specific terms (13):
Actb, Actr10, Capza1, Capzb, Dctn1, Dctn3, Dctn4, Dctn5, Dctn6, Get4, Sun1, Sun2, Syne2

GO term: nuclear migration along microtubule
The directed movement of the nucleus along microtubules within the cell, mediated by motor proteins.
Identifier: GO:0030473
Synonyms: microtubule cytoskeleton-dependent nuclear positioning; microtubule cytoskeleton-dependent nucleus positioning; microtubule-dependent nuclear positioning; microtubule-dependent nucleus positioning; microtubule-mediated nuclear migration; nuclear migration, microtubule-mediated
Parent terms: is a nuclear migration; is a organelle transport along microtubule
Child terms with annotated genes: nucleokinesis involved in cell motility in cerebral cortex radial glia guided migration (4); dynein-driven meiotic oscillatory nuclear movement (11)
